PMC7762545 F4a
Homo sapiens, Enrichr library PFOCR Pathways 2023

Study: PMC7762545
Set type: genes read from a pathway figure of a published paper
Resource: https://pfocr.wikipathways.org/

Genes (43):
- RAC3 (Rac family small GTPase 3)
- HRAS (HRas proto-oncogene, GTPase)
- SRC (SRC proto-oncogene, non-receptor tyrosine kinase)
- KRAS (KRas proto-oncogene, GTPase)
- VEGFA (vascular endothelial growth factor A)
- AKT3 (AKT serine/threonine kinase 3)
- RAC2 (Rac family small GTPase 2)
- BAD (BCL2 associated agonist of cell death)
- HSPB1 (heat shock protein family B (small) member 1)
- PIK3R1 (phosphoinositide-3-kinase regulatory subunit 1)
- PIK3R3 (phosphoinositide-3-kinase regulatory subunit 3)
- PIK3CB (phosphatidylinositol-4,5-bisphosphate 3-kinase catalytic subunit beta)
- MAPKAPK2 (MAPK activated protein kinase 2)
- MAK (male germ cell associated kinase)
- NFATC2 (nuclear factor of activated T cells 2)
- PRKCA (protein kinase C alpha)
- MAPK11 (mitogen-activated protein kinase 11)
- PIK3R2 (phosphoinositide-3-kinase regulatory subunit 2)
- CASP9 (caspase 9)
- MAP2K2 (mitogen-activated protein kinase kinase 2)
- PTK2 (protein tyrosine kinase 2)
- SH2D2A (SH2 domain containing 2A)
- RAC1 (Rac family small GTPase 1)
- MAPK14 (mitogen-activated protein kinase 14)
- PLA2G4A (phospholipase A2 group IVA)
- PTGS2 (prostaglandin-endoperoxide synthase 2)
- PLCG2 (phospholipase C gamma 2)
- MAP2K1 (mitogen-activated protein kinase kinase 1)
- PRKCB (protein kinase C beta)
- PIK3CD (phosphatidylinositol-4,5-bisphosphate 3-kinase catalytic subunit delta)
- KDR (kinase insert domain receptor)
- CDC42 (cell division cycle 42)
- PPP3R1 (protein phosphatase 3 regulatory subunit B, alpha)
- NOS3 (nitric oxide synthase 3)
- PXN (paxillin)
- PIK3CA (phosphatidylinositol-4,5-bisphosphate 3-kinase catalytic subunit alpha)
- SPHK2 (sphingosine kinase 2)
- RAF1 (Raf-1 proto-oncogene, serine/threonine kinase)
- PPP3CB (protein phosphatase 3 catalytic subunit beta)
- AKT2 (AKT serine/threonine kinase 2)
- PPP3CA (protein phosphatase 3 catalytic subunit alpha)
- PPP3CC (protein phosphatase 3 catalytic subunit gamma)
- SHC2 (SHC adaptor protein 2)
